aqueductal stenosis
Homo sapiens, Harmonizome dataset HPO Gene-Disease Associations

Stenosis of the cerebral aqueduct (also known as the mesencephalic duct, aqueductus mesencephali, or aqueduct of Sylvius), which connects the third cerebral ventricle in the diencephalon to the fourth ventricle, which is between the pons and cerebellum. (Human Phenotype Ontology, HP_0002410)

Link: http://compbio.charite.de/hpoweb/showterm?id=HP:0002410
Set type: phenotype
Association: gene-phenotype associations by mapping disease genes to disease phenotypes
Measurement: association by data aggregation

Genes (10):
SEMA3E, PTEN, L1CAM, FGFR2, FGFR1, SLC12A6, FANCB, CHD7, SF3B4, NF1
